juvenile myoclonic epilepsy
Homo sapiens, Alliance of Genome Resources disease annotations

A adolescence-adult electroclinical syndrome that is characterized by brief, involuntary twitching of a muscle or a group of muscles (myoclonus) early in the morning with onset between 12 and 18 years.

Identifier: DOID:4890
Synonyms: Adolescent Myoclonic Epilepsies; Adolescent Myoclonic Epilepsy; EJM; impulsive petit mal; Impulsive Petit Mal Epilepsy; Janz Impulsive Petit Mal
Parent terms: is a adolescence-adult electroclinical syndrome; is a Myoclonic Epilepsies
Child terms with annotated genes: juvenile myoclonic epilepsy 10 (1)
Evidence codes: IAGP association of genotype and phenotype; IEA electronic annotation

Associated genes (4):
- EFHC1 (EF-hand domain containing 1): implicated, IAGP | implicated via orthology, IEA based on Efhc1 (Mmu)
- CLCN2 (chloride voltage-gated channel 2): implicated, IAGP
- PRKD1 (protein kinase D1): implicated via orthology, IEA based on Prkd1 (Mmu)
- BRD2 (bromodomain containing 2): implicated, IAGP PMID:12830434

Further genes annotated to more specific terms (1):
- CILK1 (ciliogenesis associated kinase 1)
